A2M
Homo sapiens, Harmonizome dataset Pathway Commons Protein-Protein Interactions

alpha-2-macroglobulin. Alpha-2-macroglobulin is a protease inhibitor and cytokine transporter. It inhibits many proteases, including trypsin, thrombin and collagenase. A2M is implicated in Alzheimer disease (AD) due to its ability to mediate the clearance and degradation of A-beta, the major component of beta-amyloid deposits. [provided by RefSeq, Jul 2008] (NCBI Entrez Gene Database, 2)

Link: http://www.ncbi.nlm.nih.gov/gene/2
Set type: interacting protein
Association: protein-protein associations from low-throughput or high-throughput protein-protein interaction data
Measurement: association by data aggregation

Genes (391):
A1BG, ACP2, ACTB, ADAM19, ADAMTS1, ADAMTS12, ADAMTS7, ADGRE5, ADNP, AHSG, ALB, ALPP, AMBP, ANXA6, ANXA7, AP1M2, APCS, APMAP, APOA1, APOA2, APOA4, APOC1, APOC2, APOC3, APOD,
APOE, APOM, APP, ARK2N, ARL8B, ASAH1, ASPM, ATF7IP, ATP1A1, ATP1B3, ATP2B4, ATP5F1A, ATP5F1B, ATP6AP1, ATP6V0D1, ATP6V1A, ATP6V1B2, AZU1, B2M, BSG, BTD, BTN2A1, C11orf58, C1R, C1S,
C3, C4A, C4BPA, C4BPB, C6, C9, CAD, CAPN6, CARM1, CCNH, CCT8, CD109, CD276, CD36, CD44, CD5L, CDC37, CDC42, CDK11A, CDK2AP2, CDK7, CDKN1A, CDKN2A, CELA1, CENPE,
CFB, CFH, CFTR, CKMT1A, CLN5, CLPTM1, CLU, COL5A1, COL6A6, COLGALT1, CP, CPB2, CPSF6, CRTAP, CSNK2A1, CSNK2A2, CSNK2B, CTSB, CTSD, CTSE, CTSG, CYP11A1, CYP19A1, CYP2C18, CYP2C8,
DDOST, DHX9, DLST, DNA2, DNAJB1, DNASE2, DPP7, DSG1, DUOX1, ECE1, ECSIT, EEF1A1, EGLN2, EIF2S3, ELAVL3, EMC1, ENO2, EPYC, ERCC2, ERCC3, ERCC5, ERO1A, EVI5L, EXOSC1, EYS,
F2, FARSA, FASN, FBN1, FBXL12, FBXO6, FBXW4, FGA, FGB, FGG, FIS1, FKBP10, FKBP9, FLNC, FN1, FOLR1, FUS, GAA, GAPDH, GBA1, GC, GCC2, GCDH, GEM, GLB1,
GLMP, GNS, GOLGA4, GRB2, GTF2H1, GTF2H2, GTF2H3, GTF2H4, GTF2H5, GUSB, H1-3, H2AX, HAX1, HERC2, HEXA, HIPK1, HMOX2, HNRNPA3, HNRNPAB, HNRNPCL1, HNRNPK, HNRNPL, HNRNPR, HP, HPR,
HRG, HSP90AB1, HSPA13, HSPA5, HSPD1, HYOU1, IFIT3, IFIT5, IGF2R, IGFALS, IGHG2, IGLC2, IGLL5, IGSF8, IL10, IL1B, IL4, ITGA3, ITGA5, ITGAV, ITGB1, ITIH1, ITIH2, ITIH4, KIAA0753,
KIRREL1, KLC1, KLK13, KLK2, KLK3, KLK5, KNG1, KPNA2, KPNB1, KRT5, KRT6C, L1CAM, LAMA5, LAMC1, LAMP1, LAMP2, LBP, LCAT, LEP, LGALS3BP, LNPEP, LONP1, LRP1, LUM, LYZ,
M6PR, MAN2B1, MAOA, MAP1A, MAPK6, MAPKAPK5, MARCKS, MASP1, MAST1, MLST8, MMP2, MNAT1, MPO, MYL12A, MYOC, NCDN, NCEH1, NCSTN, NEURL4, NGF, NOMO1, NONO, NOP58, NOS3, NPC1,
NUDT21, NUP210, OGA, OPTN, ORM2, P3H1, P4HA1, P4HTM, PAEP, PAXIP1, PCYOX1, PDGFA, PDGFB, PIGR, PIGS, PIGT, PLA2G15, PLG, PLOD1, PLOD2, PLOD3, PLS3, PLXNB2, PODXL2, POFUT4,
PON1, PON3, PPT1, PRAM1, PRDX2, PROS1, PRPF40A, PRTN3, PSAP, PSMA7, PSMD1, PSMD2, RAB3A, RAC2, RAC3, RAD23A, RAP1B, RBM25, RETN, RHEB, RHOA, RHOB, RHOBTB1, RHOBTB2, RHOC,
RHOD, RHOF, RHOG, RHOH, RHOJ, RHOQ, RHOT1, RHOT2, RHOU, RHOV, RNF32, RPL12, RPL13A, RPL24, RPL3, RPLP0, RPP14, RPSA, S1PR5, SAA2, SAA4, SACS, SAFB, SCARB1, SCARB2,
SEC24C, SEL1L, SEPTIN8, SERPINA1, SERPIND1, SETD3, SGSH, SHBG, SIAE, SLC25A5, SLC25A6, SLC3A2, SMN2, SNRPA, SPACA3, SPTLC2, SSR1, STAMBPL1, STAT3, STOM, STS, STT3A, STT3B, SUMF1, SUN2,
SWSAP1, SYNCRIP, TFRC, TGFBI, TGIF1, TGM2, TK1, TMX3, TNFRSF14, TP63, TPBG, TPP1, TRAPPC5, TREML2, TRIM33, TSC22D1, TSPEAR, TTR, TUBA1B, TUBA1C, TUBB, TUBB4A, TXNDC15, TYRO3, UACA,
UBE2L3, UFD1, UMPS, UPF2, VCP, VDAC1, VPS37C, VTN, ZBTB4, ZFP14, ZNF267, ZNF33A, ZNF460, ZNF510, ZNF676, ZNF875
